# pyridoxamine phosphate oxidase activity

Organism: Sus scrofa
Source: Gene Ontology annotations
Aspect: molecular function
Evidence codes: IEA electronic annotation

Catalysis of the reaction: pyridoxamine 5'-phosphate + H2O + O2 = pyridoxal 5'-phosphate + NH4+ + H2O2. This activity can also oxidize pyridoxine 5'-phosphate to pyridoxal 5'-phosphate + H2O2.

Genes annotated directly (1):
- PNPO (pyridoxamine 5'-phosphate oxidase): enables, IEA

Identifier: GO:0004733
Parent terms: is a oxidoreductase activity, acting on the CH-NH2 group of donors, oxygen as acceptor
